microRNA set: GDF5
Species: Homo sapiens
Database: miEAA, miRTarBase mature

microRNAs (5):
- hsa-miR-132-3p
- hsa-miR-21-5p
- hsa-miR-335-5p
- hsa-miR-34a-5p
- hsa-miR-7-5p
